# PHKG1 (phosphorylase kinase catalytic subunit gamma 1)

Organism: Homo sapiens
Source: KEA3, BioGRID 2021 library
Content: binding partners from BioGRID

Interacting proteins (2):
- PHKG2 (phosphorylase kinase catalytic subunit gamma 2)
- UBE3A (ubiquitin protein ligase E3A)
